Gene list: FETAL BRAIN
Species: Homo sapiens
Database: Enrichr library ARCHS4 Tissues
Set type: genes most highly and specifically expressed in a cell line or tissue across uniformly processed public RNA-seq samples
Resource: http://amp.pharm.mssm.edu/archs4

Genes (2315):
A3GALT2, AADAT, ABAT, ABCA3, ABCB11, ABCD2, ABCG4, ABHD17C, ABL1, ABTB2, ACADL, ACAP3, ACOT12, ACP4, ACSBG2, ACSS3, ACTG1, ACTL6B, ACTN2, ADAM11, ADAM22, ADAM23, ADAM9, ADAMTS10, ADAMTS13,
ADAMTS15, ADAMTS3, ADAMTS7, ADAT3, ADCY1, ADCY5, ADCY6, ADCY8, ADCYAP1R1, ADD2, ADGRA1, ADGRB1, ADGRB2, ADGRB3, ADGRG1, ADGRL1, ADGRL2, ADGRL3, ADGRV1, ADH1A, ADORA1, ADRA2A, AEBP1, AFAP1, AFF2,
AFG2B, AGAP1, AGAP2, AGPAT4, AGRN, AIF1L, AJAP1, AK3P3, AK4P1, AKAP3, AKR7A2P1, ALG1L11P, ALG1L6P, ALK, ALMS1P1, ALX3, AMBN, AMER2, AMH, AMOT, AMPH, ANAPC2, ANGPTL1, ANK2, ANKFN1,
ANKRD13B, ANKRD20A2P, ANKRD20A4P, ANKRD35, ANKRD53, ANKRD61, ANKRD63, ANO4, ANO8, ANOS1, ANTXR1, AP1S1, APBA1, APBA2, APBB1, APC, APCDD1, APLN, APLP1, AQP4, AQP5, ARC, ARHGAP19, ARHGAP21, ARHGAP23,
ARHGAP31, ARHGAP33, ARHGAP39, ARHGAP42, ARHGEF17, ARHGEF25, ARHGEF33, ARID3C, ARK2C, ARL4D, ARL5AP3, ARL8A, ARL9, ARMC12, ARNT2, ARPP21, ARR3, ARSI, ARVCF, ARX, ASAP2, ASAP3, ASCL1, ASCL5, ASIC1,
ASIC3, ASIC5, ASNSP3, ASPM, ASPNAT, ASS1P12, ASS1P2, ASTN1, ASXL3, ATAT1, ATCAY, ATE1OSP, ATN1, ATOH7, ATOH8, ATP13A4, ATP1A2, ATP1A3, ATP1B2, ATP2B2, ATP2B3, ATP5PBP5, ATP6V0E2, ATP6V1B1, ATP6V1G2,
ATP9A, AXIN2, AZIN2, B3GALT6, B3GAT1, B3GAT2, B3GLCT, B4GALNT1, B4GALNT4, B4GALT2, B4GAT1, BAALC, BAHCC1, BARX1, BASP1P1, BBC3, BBOX1, BCAN, BCAR1, BCHE, BCL11B, BCL9, BEGAIN, BEND3P3, BEND5,
BEST3, BHLHA15, BHLHE22, BHLHE23, BICD1, BMERB1, BMP7, BMS1P13, BNIP3P15, BNIP3P17, BNIP3P27, BOC, BOLA2P2, BPIFB9P, BRD9P2, BRINP1, BRINP2, BRINP3, BRSK1, BRSK2, BSN, BSNDP2, BTBD17, BTNL2, BUB1,
BUB1B, C1GALT1C1L, C1orf94, C1QL1, C1QL2, C1QTNF3-AMACR, C1QTNF5, C2CD4C, CA12, CA3, CA8, CABLES2, CACFD1, CACHD1, CACNA1B, CACNA1E, CACNA1H, CACNA2D1, CACNB1, CACNG1, CACNG4, CACNG5, CACNG7, CADM2, CADM3,
CADM4, CALB2, CAMK2A, CAMK2N2, CAMKV, CAMSAP1, CAMSAP3, CAND2, CAP2, CAPN5, CARMIL3, CASK, CASKIN1, CASKIN2, CASQ1, CASTOR3P, CATSPERQ, CAVIN4, CBARP, CBLN1, CBLN2, CBLN4, CBS, CBX2, CBX3P4,
CBX8, CBY3, CCDC106, CCDC116, CCDC136, CCDC140, CCDC177, CCDC184, CCDC188, CCDC74B, CCDC78, CCDC87, CCDC92B, CCER2, CCKAR, CCL27, CCNA1, CCNA2, CCNB2, CCND2, CCNE2, CCT8L1P, CD276, CDC20, CDC25A,
CDC25C, CDC42BPB, CDC42EP4, CDC45, CDCA2, CDCA4P1, CDCA5, CDCA7, CDCA8, CDH10, CDH12P2, CDH2, CDH20, CDH22, CDH24, CDH4, CDHR1, CDHR2, CDK1, CDK20, CDK2AP1, CDK3, CDK5R1, CDK5R2, CDKL2,
CDKL4, CDKN2C, CDO1, CDON, CDRT15P1, CECR2, CEL, CELF3, CELF5, CELSR2, CELSR3, CEND1, CENPA, CENPF, CENPVL1, CENPVL3, CEP131, CEP170B, CEP55, CERS1, CES5AP1, CFAP100, CFAP126, CFAP184, CFAP43,
CFAP46, CFAP61, CFAP77, CHADL, CHAT, CHD5, CHL1, CHPF, CHRDL1, CHRM1, CHRM4, CHRNA4, CHRNB2, CHST10, CHST3, CHST7, CHSY3, CHTF18, CIB2, CIC, CICP14, CICP16, CICP22, CICP3, CIMAP3,
CITED1, CKB, CLCN4, CLDN20, CLEC18B, CLEC19A, CLIP2, CLIP3, CLU, CLVS2, CLXN, CMTM1, CMTM5, CNGA3, CNGA4, CNIH2, CNKSR2, CNN2P8, CNN3, CNOT12, CNR1, CNTF, CNTFR, CNTN2, CNTN3,
CNTNAP3P1, CNTNAP3P2, CNTNAP3P5, CNTNAP4, COL11A1, COL11A2, COL20A1, COL22A1, COL23A1, COL26A1, COL2A1, COL4A1, COL4A2, COL4A5, COL4A6, COL9A2, COL9A3, COLGALT2, CORO2B, CORT, COX5BP6, COX6CP13, CPLANE2, CPLX2, CPNE2,
CPNE4, CPNE5, CPNE6, CPXM1, CRACD, CRACDL, CRB1, CRB2, CRH, CRHR1, CRHR2, CRIP2, CRISPLD1, CRMP1, CROCCP4, CRYAB, CRYZP1, CSDC2, CSMD1, CSMD2, CSNK1A1P1, CSPG4, CSPG4P10, CSPG4P11, CSPG4P5,
CSPG5, CSRNP3, CTAGE3P, CTAGE7P, CTBP2P7, CTNNA3, CTNNBIP1, CTNND2, CTTNBP2, CTXN1, CTXND1, CUEDC1, CUX2, CYCSP10, CYP2D6, CYP2D8P, CYP2G1P, CYP39A1, CYP4F24P, CYP4F25P, CYP4F30P, CYP4F60P, CYP7B1, CYS1, CYSRT1,
DAB1, DAB2IP, DACT1, DACT2, DAG1, DAGLA, DBIL5P, DBN1, DBNDD1, DBX2, DCAF12L2, DCDC2B, DCHS1, DCLK1, DCLK2, DCT, DCX, DDAH1, DDR1, DDTP1, DDX12P, DEFB108B, DEFB109D, DEPDC1, DFFBP1,
DGKI, DHFRP1, DHH, DHRS13, DIP2C, DIPK1C, DIRAS1, DISP3, DKK3, DKKL1, DLG2, DLG4, DLG5, DLGAP1, DLGAP5, DLL1, DLL3, DLX1, DLX2, DLX5, DLX6, DMPK, DMRT2, DMRTA2, DMRTC1,
DMRTC1B, DNAAF19, DNAAF3, DNAH10, DNAH10OS, DNAI1, DNAJB2, DNAJB5, DNALI1, DNASE1L2, DND1P1, DNER, DNM1P32, DNM1P51, DOCK3, DOK5, DOK6, DPF1, DPF3, DPP10, DPY19L1, DPY19L2P3, DPY19L2P4, DPY19L2P5, DPYSL3,
DPYSL4, DPYSL5, DRAXIN, DRC1, DRC10, DRC4, DRD2, DRD4, DRP2, DSCAM, DSCAML1, DSPP, DSTNP1, DTL, DTNA, DTX1, DTX3, DUSP15, DUSP26, DUSP4, DUSP8, DUSP8P1, DUSP8P2, DUSP8P5, DUX4L50,
DUX4L51, DYNC2I2, DZIP1, E2F7, E2F8, EBF4, ECEL1, EDA2R, EDNRB, EEF1A2, EEF1DP4, EEPD1, EFCC1, EFEMP2, EFL1P1, EFNA2, EFNB1, EFNB2, EFNB3, EFS, EGF, EGFR, EIF3EP1, EIF4HP2, ELAVL2,
ELAVL3, ELAVL4, ELFN1, ELFN2, ELOVL2, EMID1, EMILIN3, EMX1, EMX2, ENC1, ENHO, ENKUR, ENO1P2, ENO4, ENOX1, ENPP7P12, ENTREP1, ENTREP2, EOMES, EPB41L3, EPB41L5, EPHA2, EPHA3, EPHA5, EPHA7,
EPHB1, EPHB2, EPHB3, EPN2, EPX, EQTN, ERBB4, ERF, ERICH2, ERICH3, ERICH6B, ERLEC1P1, ERVFRD-3, ESPL1, ESPNP, ETV1, ETV4, ETV5, EVA1C, EVC, EVI5L, EVX2, EXO1, EXTL1, EXTL3,
EYA2, EYA4, FABP7, FADS2, FAIM2, FAM106C, FAM107A, FAM110B, FAM131B, FAM13C, FAM168A, FAM171A1, FAM171A2, FAM171B, FAM181A, FAM181B, FAM182B, FAM184A, FAM184B, FAM187A, FAM201B, FAM218A, FAM219A, FAM222A, FAM228A,
FAM27B, FAM27E2, FAM27E3, FAM3C2P, FAM43B, FAM53B, FAM81A, FAM86B2, FAM86MP, FAM90A1, FAM90A11, FAM90A20, FAM90A25P, FAM90A2P, FANCG, FAR2P4, FASN, FAT1, FAT3, FAT4, FAUP2, FBLL1, FBLN2, FBN2, FBN3,
FBXL14, FBXL16, FBXL19, FBXL7, FBXO10, FBXW11P1, FDXR, FERMT2, FEZ1, FEZF2, FGD1, FGF11, FGF17, FGFBP3, FGFR3, FGFRL1, FHOD3, FIBCD1, FIBIN, FIGNL2, FIZ1, FJX1, FKBP10, FLNC, FLRT1,
FMN2, FMNL2, FNBP1L, FNDC11, FNDC4, FNDC5, FOLH1, FOXD4L1, FOXD4L4, FOXD4L5, FOXD4L6, FOXG1, FOXJ1, FOXM1, FOXN4, FOXO3B, FOXO6, FREM2, FRMD5, FSBP, FSCN1, FSCN2, FSD1, FSTL5, FTLP12,
FUT9, FXYD6, FZD1, FZD2, FZD3, FZD7, FZD8, FZD9, GAB1, GABBR1, GABRA2, GABRA5, GABRB1, GABRB2, GABRQ, GAD1, GAD2, GADD45G, GAL3ST3, GAL3ST4, GALNT13, GALNT17, GALNT8, GAP43, GAPDHP52,
GAPDHS, GAREM2, GARIN1A, GARIN1B, GAS1, GAS2L2, GAS2L3, GASK1A, GATM, GBX2, GCM2, GCNT1P1, GCSHP3, GDAP1L1, GDF1, GDI1, GDPD2, GFAP, GGN, GGT7, GGTA2P, GHRH, GJA1, GLDC, GLI2,
GLI3, GLIS2, GLIS3, GLRA2, GLRB, GLTPD2, GLUD2, GLYATL1P2, GLYATL2, GNAO1, GNAQP1, GNAZ, GNB3, GNG12, GNG13, GNG3, GNG4, GNG8, GNL3LP1, GNMT, GNRH2, GNRHR, GOLGA2P10, GOLGA2P3Y, GOLGA2P7,
GOLGA2P8, GOLGA8H, GOLGA8UP, GOLM1, GP1BB, GPC1, GPC2, GPC4, GPC6, GPD1, GPM6A, GPM6B, GPR12, GPR135, GPR139, GPR153, GPR156, GPR158, GPR161, GPR162, GPR173, GPR179, GPR19, GPR37, GPR39,
GPR45, GPR50, GPR62, GPR75, GPR75-ASB3, GPR88, GPRASP2, GPRC5B, GPRIN1, GPSM1, GPT2, GRB10, GRB14, GRIA1, GRIA2, GRIA3, GRIA4, GRID1, GRID2, GRID2IP, GRIK1, GRIK3, GRIK4, GRIK5, GRIN2A,
GRIN2B, GRIN2D, GRIP1, GRIP2, GRK1, GRM2, GRM5, GRM8, GSTT2B, GSX2, GTF2H4, GTF2IP23, GTF2IP4, GTF2IP9, GUCA1A, GUCA1B, GUCY1B2, GXYLT1P3, GXYLT1P4, GYG2, H1-10, H2AX, H2BC20P, H2BC27P, H2BP1,
H2BW2, H3-4, H3P4, HAPLN2, HAPLN4, HASPIN, HCG22, HCN2, HCN3, HCN4, HDAC1P2, HECTD2, HEG1, HEPN1, HES4, HES5, HES6, HES7, HEY1, HEY2, HFM1, HGFAC, HIP1, HIP1R, HIRA,
HKDC1, HLA-Z, HMGA1P2, HMGA1P8, HMGB1P35, HMGB3P10, HMGB3P24, HMGCS1, HMGN1P15, HMSD, HMX1, HNRNPA1P16, HNRNPA3P9, HNRNPCP7, HNRNPDLP4, HNRNPH1P1, HNRNPUL2-BSCL2, HOMER3, HOPX, HORMAD2, HPCA, HPX, HRH3, HS3ST3A1, HS3ST5,
HS6ST1, HS6ST2, HSD17B1P1, HSF2BP, HSFX1, HSPA12A, HTR1A, HTRA1, HYDIN2, ID4, IFNA20P, IFT140, IFT70A, IGDCC3, IGDCC4, IGF2BP3, IGFBP2, IGFBPL1, IGLON5, IGLV5-52, IGSF11, IGSF22, IGSF3, IGSF5, IGSF9,
IGSF9B, IL12A, IL13RA2, IL17D, IL17RD, IL1RAPL2, IL33, ILDR2, IMPA1P1, IMPG1, INA, INCENP, INHA, INHBB, INHCAP, INPPL1, INSM1, INSM2, INSYN2A, INTS4P1, INTS4P2, IQGAP3, IQSEC3P1, IQUB, ISLR2,
ISM2, ITGA7, ITGB8, JAG1, JAM2, JAM3, JPH3, JPH4, KALRN, KAZN, KBTBD11, KCNA2, KCNC1, KCND2, KCND3, KCNE2, KCNF1, KCNH7, KCNH8, KCNIP1, KCNIP2, KCNIP3, KCNJ10, KCNJ4, KCNJ8,
KCNJ9, KCNK2, KCNK4, KCNK9, KCNN3, KCNQ2, KCNQ3, KCNQ4, KCNT2, KCTD15, KCTD16, KCTD17, KCTD7, KHDC3L, KHDRBS3, KIAA0408, KIAA1549, KIAA1549L, KIF11, KIF15, KIF1A, KIF1B, KIF20A, KIF21A, KIF24,
KIF26A, KIF26B, KIF2C, KIF3C, KIF4A, KIF5A, KIF5C, KIF7, KIFC1, KIFC2, KIRREL1, KIRREL2, KITLG, KLC2, KLF15, KLHDC8A, KLHDC9, KLHL11, KLHL13, KLHL17, KLHL22, KLHL25, KLHL4, KLK14, KNDC1,
KRABD1, KRABD3, KREMEN2, KRR1P1, KRT31, KRT8P26, KRTAP5-1, KRTAP5-2, KRTAP5-7, L1CAM, LAGE3P1, LAMA1, LAMA5, LAMB2, LAMP5, LDLRAD3, LEMD1, LETM1P2, LGI2, LHFPL3, LHX2, LHX3, LHX6, LIFR, LINGO1,
LIPG, LIPI, LLGL1, LMNB1, LMNB2, LMO1, LMTK3, LNP1, LOC102723475, LONRF2, LPCAT1, LRATD1, LRATD2, LRCH2, LRCOL1, LRFN2, LRFN3, LRFN4, LRFN5, LRGUK, LRIG1, LRIG3, LRIT3, LRP1B, LRP3,
LRP4, LRP5, LRRC10B, LRRC17, LRRC20, LRRC24, LRRC3, LRRC3B, LRRC4, LRRC45, LRRC4B, LRRC53, LRRC55, LRRC66, LRRC73, LRRC75B, LRRC9, LRRN1, LRRN2, LRRN3, LRRTM2, LRRTM3, LSAMP, LSM14B, LTBP1,
LTO1P1, LVRN, LY6G6C, LY6H, LYNX1, LYPD1, LYPD6, LZTS1, MACROH2A2, MAGEB17, MAGEC3, MAGED4, MAGED4B, MAGEE2, MAGEF1, MAGEL2, MAGOH2P, MAMDC2, MAMLD1, MAMSTR, MANEAL, MAOB, MAP1A, MAP1B, MAP1LC3A,
MAP2, MAP6, MAP6D1, MAPK11, MAPK15, MAPK4, MAPK7, MAPK8IP1, MAPK8IP2, MAPK8IP3, MAPRE3, MAPT, MARCHF10, MARCHF4, MARCKSL1, MARK1, MARK2P17, MAST1, MATCAP1, MCM10, MCM2, MDFI, MDGA1, MDGA2, MED28P7,
MEGF10, MEGF11, MEGF8, MEIG1, MEIOB, MEIS2, MEIS3, MEIS3P1, MEIS3P2, MELK, METAP1D, METRN, MEX3A, MEX3B, MEX3D, MFAP3L, MGARP, MGAT3, MGAT5B, MIPEPP3, MKI67, MKRN3, MLC1, MLLT1, MLN,
MMD2, MMEL1, MMP11, MMP14, MMP15, MMP16, MMP17, MMP24, MN1, MOB3B, MOXD1, MPP2, MPP3, MPPED1, MPPED2, MPRIPP1, MRC2, MRPL9P1, MRPS18AP1, MSANTD3-TMEFF1, MSH5-SAPCD1, MSI1, MSTN, MT-TP, MT3,
MTA1, MTATP6P15, MTATP6P27, MTCL1, MTCL2, MTCL3, MTCO1P27, MTCO1P28, MTCO1P54, MTCO2P15, MTCO2P17, MTCO2P27, MTCO3P15, MTCO3P43, MTCO3P44, MTCYBP21, MTMR11, MTND1P36, MTND1P8, MTND2P40, MTND4P9, MTND5P1, MTND5P28, MTND6P21, MTNR1B,
MTSS2, MUPP, MVB12B, MXD3, MYADML2, MYBL2, MYBPHL, MYCL, MYCN, MYEF2, MYH7, MYLK2, MYO10, MYO16, MYO3A, MYO5BP2, MYT1, NAB2, NACAD, NACC1, NACC2, NALF2, NANOGNBP2, NANOS3, NAP1L5,
NAT14, NAT16, NCAM1, NCAM2, NCAN, NCAPG, NCAPH, NCKAP5, NCOA3, NCS1, NDN, NDOR1, NDP, NDRG4, NDUFA3P1, NDUFAF4P3, NECAB2, NEK11, NEK6, NEMP1, NEO1, NES, NETO1, NETO2, NEURL1B,
NEURL4, NEUROD4, NEUROD6, NEUROG1, NEUROG2, NEXMIF, NFATC4, NFIA, NFIB, NFIX, NHLH1, NINL, NKAIN1, NKAIN2, NKAIN3, NKAIN4, NKX1-2, NKX2-1, NKX2-2, NLGN1, NLGN2, NLGN3, NLGN4X, NLRP14, NMBR,
NME5, NMU, NNAT, NOL4, NOS1AP, NOTCH1, NOTCH3, NOVA1, NOVA2, NPAS1, NPAS3, NPAS4, NPNT, NPR2, NPY, NPY2R, NR2E1, NR2F1, NRARP, NRBF2P5, NRBP2, NRCAM, NRG1, NRG2, NRG3,
NRN1, NRSN2, NRXN1, NRXN2, NSG2, NSMF, NT5DC2, NTM, NTMT2, NTN1, NTN3, NTNG2, NTRK2, NTRK3, NTSR1, NUDT10, NUDT11, NUDT19P3, NUDT4B, NUDT4P2, NUF2, NUP210P3, NUS1P2, NUTM2A, NUTM2D,
NWD2, NXF4, NXPH1, NXPH2, NXPH3, NXPH4, NYAP1, NYNRIN, NYX, OACYLP, OBSL1, ODAD3, ODAD4, OGDHL, OLFM1, OLFM2, OLIG1, OLIG2, OMP, ONECUT2, OOSP1P2, OPCML, OPN5, OPTC, OR13E1P,
OR1F1, OR2C3, OR2H2, OR5AH1P, OR6E1P, OR7E154P, OR7E157P, OR7E7P, OSBPL5, OTOF, OTOG, OTOL1, OTUB2, OTX1, PABPC5, PACSIN3, PAK5, PALD1, PALM, PALM3, PANX1, PAQR4, PAQR6, PAQR9, PARD3B,
PARD6A, PAX6, PBK, PBX4, PC, PCBP4, PCDH1, PCDH10, PCDH15, PCDH19, PCDH7, PCDH8, PCDHA1, PCDHA11, PCDHA12, PCDHA13, PCDHA14, PCDHA2, PCDHA3, PCDHA6, PCDHA7, PCDHA8, PCDHAC1, PCDHAC2, PCDHB10,
PCDHB12, PCDHB14, PCDHB15, PCDHB17P, PCDHB18P, PCDHB19P, PCDHB2, PCDHB3, PCDHB4, PCDHB5, PCDHB6, PCDHB7, PCDHB8, PCDHGA11, PCDHGA12, PCDHGA2, PCDHGA3, PCDHGA4, PCDHGA5, PCDHGA7, PCDHGA9, PCDHGB1, PCDHGB2, PCDHGB3, PCDHGB4,
PCDHGB5, PCDHGB6, PCDHGB7, PCDHGB9P, PCDHGC3, PCDHGC4, PCDHGC5, PCGF2, PCSK1N, PCSK4, PCYT1B, PDC, PDCL3P5, PDE10A, PDE1C, PDE9A, PDGFD, PDGFRA, PDIA2, PDLIM4, PDPK2P, PDPN, PDXP, PDZD4, PDZRN3,
PDZRN4, PEA15, PEG10, PEG3, PENK, PEX10, PFKFB1, PFN1P3, PFN1P6, PFN2, PFN4, PGBD4P3, PHACTR2P1, PHB1P5, PHB1P6, PHB1P9, PHC1P1, PHF13, PHF19, PHF2, PHF21B, PHKA1P1, PHLPP1, PHYHIP, PHYHIPL,
PI15, PIANP, PID1, PIK3R2, PIK3R3, PIMREG, PIP4K2B, PIRT, PJA1, PKD1P1, PKD1P5, PKDREJ, PKIA, PKMP3, PKMYT1, PKN3, PLA2G3, PLAAT1, PLAC8L1, PLCD1, PLCG1, PLCH1, PLEKHA4, PLEKHA8, PLEKHB1,
PLEKHG1, PLEKHG4B, PLK4, PLK5, PLPP3, PLPPR1, PLPPR2, PLPPR3, PLPPR4, PLPPR5, PLXNA1, PLXNA2, PLXNA4, PLXNB1, PLXNB2, PLXNB3, PMP2, PNCK, PNMA1, PNMA2, PNMA6A, PNMA6B, PNMA8B, POC1A, PODXL2,
POGLUT2, POU3F1, POU3F2, POU3F3, POU3F4, POU4F3, PPAN-P2RY11, PPARGC1A, PPFIA2, PPFIA3, PPFIA4, PPM1E, PPP1R14C, PPP1R17, PPP1R26, PPP1R3C, PPP1R8P1, PPP2R2B, PRC1, PRDM16, PRDX2P3, PREX1, PRKD1, PRKG1, PROKR1,
PROX1, PRPH, PRPS1P2, PRR12, PRR18, PRR22, PRR25, PRR36, PRR7, PRRT4, PRSS35, PRSS51, PRTFDC1, PRUNE2, PRXL2B, PSAT1, PSD, PSD2, PSD3, PSRC1, PTCHD3P1, PTCHD3P2, PTGES3P4, PTGFRN, PTMAP1,
PTMS, PTN, PTPN21, PTPN5, PTPRD, PTPRG, PTPRN2, PTPRO, PTPRS, PTPRT, PTPRZ1, PURG, PVALEF, PXDN, PXDNL, PYGO1, QKI, QRFP, QRICH2, RAB11FIP3, RAB15, RAB28P5, RAB31, RAB39A, RAB39B,
RAB3A, RAB40A, RAB40AL, RAB41, RAB6B, RAB7B, RACGAP1, RAD1P2, RAD51AP2, RAD54L, RAET1G, RAI1, RALGPS1, RALYL, RANBP3L, RANP4, RAP1GAP, RASGEF1C, RASL10B, RASL11B, RASSF10, RBM24, RCC2P6, RCOR2, REC8,
RECQL4, REEP1, REEP2, RET, RFPL1, RFX4, RGL1, RGMA, RGMB, RGS11, RGS20, RGS6, RGS7, RGS7BP, RGS8, RHBDF1P1, RHBDL3, RHCG, RHOBTB2, RHOJ, RHPN1, RIBC1, RIBC2, RIIAD1, RIMS1,
RIMS3, RIMS4, RLBP1, RND3, RNF112, RNF180, RNF182, RNF208, RNF224, RNF2P1, ROBO1, ROBO2, ROM1, RORB, RPE65, RPL12P30, RPL12P7, RPL21P54, RPL23AP20, RPL23AP67, RPL23AP81, RPL23AP92, RPL23AP94, RPL23P2, RPL39P18,
RPL7AP10, RPL9P29, RPRM, RPRML, RPS15AP36, RPS20P33, RPS23P10, RPS27P25, RPSAP41, RPSAP70, RPSAP72, RRH, RRM2P3, RSL24D1P6, RSPH4A, RTL5, RTL6, RTL9, RTN1, RTN4R, RTN4RL2, RTP1, RUMY3, RUMY4, RUSC2,
S100B, SAC3D1, SACK1D, SACS, SALL1, SALL2, SALL3, SAMD10, SAMD14, SAP30, SAPCD2, SARM1, SATB2, SAXO4, SBK1, SCAF1, SCAMP5, SCARA3, SCARF2, SCG2, SCGN, SCML2P2, SCN1A, SCN3A, SCN4B,
SCN5A, SCN8A, SCNN1D, SCRIB, SCRN1, SCRT1, SCRT2, SCT, SCUBE2, SDC3, SDK1, SDK2, SEL1L3, SELENOV, SEMA3A, SEMA3E, SEMA4G, SEMA5A, SEMA5B, SEMA6A, SEMA6C, SEMA6D, SENP3, SEPHS1P1, SEPTIN3,
SEPTIN5, SEPTIN8, SERP2, SERPINE3, SETBP1, SEZ6, SEZ6L, SFRP1, SFRP2, SH2B2, SH2D4B, SH2D7, SH3BP4, SH3GL1P2, SH3GL1P3, SH3GL2, SH3PXD2B, SH3RF3, SHB, SHC2, SHC3, SHD, SHF, SHISA4, SHISA6,
SHISA7, SHROOM2, SHROOM3, SIPA1L2, SIX5, SKA3, SKI, SKOR1, SLAIN1, SLC10A4, SLC16A14, SLC16A2, SLC16A8, SLC16A9, SLC17A8, SLC18A3, SLC1A2, SLC1A3, SLC22A14, SLC22A17, SLC22A23, SLC24A3, SLC25A14P1, SLC25A18, SLC25A25,
SLC25A27, SLC25A29, SLC25A36P1, SLC25A6P4, SLC26A1, SLC26A10P, SLC26A7, SLC2A10, SLC30A10, SLC32A1, SLC34A3, SLC35E1P1, SLC35F1, SLC35G6, SLC38A3, SLC39A12, SLC44A5, SLC45A1, SLC4A10, SLC4A3, SLC4A9, SLC5A9, SLC6A1, SLC6A10P, SLC6A11,
SLC6A8, SLC6A9, SLC7A3, SLC8A2, SLC9A2, SLC9A3, SLC9C2, SLCO1C1, SLCO5A1, SLIT1, SLITRK1, SLITRK2, SLITRK3, SMARCD3, SMIM10L2A, SMIM13, SMIM17, SMIM18, SMIM45, SMO, SMOC1, SMURF2P1, SNAI1P1, SNAP25, SNAP91,
SNCAIP, SNN, SNRPFP2, SNRPGP10, SNRPGP15, SNTA1, SNTG1, SNX18P4, SNX18P8, SNX18P9, SNX6P1, SNX7, SOBP, SORBS1, SORCS1, SORCS2, SORCS3, SOX1, SOX11, SOX12, SOX15, SOX2, SOX21, SOX3, SOX5,
SOX6, SOX8, SOX9, SP5, SP8, SP9, SPAG5, SPARCL1, SPATA18, SPATA22, SPATA25, SPATA2L, SPEF1, SPEG, SPHKAP, SPINK13, SPIRE1, SPMIP6, SPON1, SPRED2, SPRN, SPRY2, SPRY3, SPRY4, SPSB4,
SPTBN2, SPTBN4, SRCIN1, SRGAP2D, SRMS, SRP68P3, SRPK2P1, SRRM3, SRRM4, SRRM5, SRSF9P1, ST6GALNAC4P1, ST6GALNAC5, ST8SIA2, ST8SIA3, ST8SIA5, STAG3, STH, STIM2, STK32B, STK36, STK39, STMN2, STMN3, STMN4,
STOX1, STOX2, STUM, STX16-NPEPL1, STX1B, STXBP5L, SULT4A1, SV2A, SYBU, SYDE1, SYN1, SYNDIG1, SYNGAP1, SYNM, SYNPR, SYS1-DBNDD2, SYT11, SYT3, SYT6, SYTL5, TAC3, TAF6L, TAF7L, TAF9P3, TAFA1,
TAFA5, TAGLN3, TAL2, TANC2, TAS1R3, TAS2R10, TAS2R15P, TAS2R19, TAS2R31, TAS2R5, TBC1D16, TBC1D26, TBC1D3C, TBC1D3K, TBC1D3P5, TBKBP1, TBL1Y, TBR1, TCAF1P1, TCEA1P3, TCEAL2, TCEAL5, TCEAL7, TCF3, TCIM,
TCP10L, TDH, TDRP, TEAD1, TEAD2, TEAD3, TECTA, TECTB, TEKT1, TEKT2, TENM4, TENT5B, TEX14BP, TEX15, TEX21P, TEX22, TEX26, TFAP2C, TFAP2D, TGFB2, TH, THA1P, THAP10, THRA, THSD1,
THSD7A, TICRR, TIGD3, TIGD4, TIGD7, TIMM9P2, TIMP4, TKTL1, TLCD3A, TLE1, TLE6, TLN2, TM6SF2, TMEFF1, TMEM100, TMEM108, TMEM121, TMEM121B, TMEM132A, TMEM132B, TMEM132D, TMEM132E, TMEM151B, TMEM158, TMEM163,
TMEM178A, TMEM178B, TMEM179, TMEM196, TMEM198, TMEM200C, TMEM201, TMEM221, TMEM229A, TMEM240, TMEM255A, TMEM278, TMEM35A, TMEM47, TMEM59L, TMEM74, TMIE, TMPRSS5, TMSB15A, TMT1B, TMTC2, TMTC4, TMX2-CTNND1, TMX2P1, TNC,
TNFRSF19, TNRC18, TOP2A, TOX, TOX3, TP53I11, TP73, TPX2, TRAF4, TRAIP, TRAM1L1, TRAPPC13P1, TRBV26, TRBV26OR9-2, TRH, TRIB2, TRIL, TRIM26BP, TRIM3, TRIM36, TRIM47, TRIM60P18, TRIM67, TRIM9, TRO,
TRPC3, TRPC5, TSNAXIP1, TSPAN11, TSPAN12, TSPAN5, TSSK1B, TSSK3, TSSK4, TSSK5P, TTBK1, TTC23L, TTC36, TTC3P1, TTC9, TTC9B, TTK, TTLL1, TTYH1, TTYH3, TUB, TUBA1A, TUBA3D, TUBB2A, TUBB2B,
TUBB2BP1, TUBB3, TUBB4A, TXNDC2, UBE2C, UBE2CP2, UBE2FP3, UBE2Q2P16, UBE2Q2P6, UBE2QL1, UHRF1, ULBP3, UNC13A, UNC5A, UNC5C, UNC5D, UPK2, URAHP, USH1G, USP32P3, VANGL2, VASH1, VAT1L, VAV2, VAX1,
VAX2, VCAM1, VEPH1, VIM, VN1R107P, VN1R108P, VN1R20P, VN1R42P, VN1R5, VN1R67P, VN1R80P, VN1R81P, VN1R83P, VN2R19P, VPS37D, VSIG10L, VSTM2L, VSX2, WASF1, WASF3, WDR47, WDR86, WDR88, WEE2, WFIKKN1,
WHRN, WIZ, WNK2, WNT7A, WSCD1, WWC1, XKR7, YAP1, YWHAZP4, ZAR1, ZBBX, ZBED8, ZBTB12, ZBTB12BP, ZBTB18, ZBTB22, ZBTB45P1, ZBTB47, ZBTB5, ZCCHC12, ZCCHC18, ZCCHC24, ZDHHC1, ZDHHC11B, ZDHHC22,
ZEB1, ZFHX2, ZFHX4, ZFP28, ZFP41, ZFP69B, ZGLP1, ZIC1, ZIC2, ZIC3, ZIC4, ZIC5, ZIM2, ZKSCAN2, ZKSCAN8P1, ZMAT4, ZMYND19, ZNF112, ZNF132, ZNF137P, ZNF177, ZNF205, ZNF214, ZNF219, ZNF229,
ZNF239, ZNF285BP, ZNF285CP, ZNF29P, ZNF300, ZNF300P1, ZNF311, ZNF316, ZNF319, ZNF324B, ZNF334, ZNF354C, ZNF358, ZNF367, ZNF418, ZNF423, ZNF428, ZNF436, ZNF454, ZNF48, ZNF491, ZNF501, ZNF510, ZNF512B, ZNF521,
ZNF534, ZNF536, ZNF559-ZNF177, ZNF560, ZNF572, ZNF579, ZNF603P, ZNF608, ZNF628, ZNF629, ZNF653, ZNF663P, ZNF703, ZNF704, ZNF705A, ZNF709, ZNF711, ZNF726, ZNF730, ZNF732, ZNF768, ZNF775, ZNF777, ZNF821, ZNF833P,
ZNF837, ZNF840P, ZNF849P, ZNF853, ZNF865, ZNF878, ZNF887P, ZNRF2P1, ZNRF2P2, ZSCAN1, ZSCAN12P1, ZSCAN23, ZSWIM4, ZSWIM5, ZXDA
